Alveolar Epithelial Type 1 CL0002062
Homo sapiens, Enrichr library Azimuth Cell Types 2021

Set type: marker genes of a cell type
Resource: https://azimuth.hubmapconsortium.org/

Genes (10):
AGER, ARHGEF26, DST, EMP2, GPRC5A, LAMA3, LMO7, RTKN2, SCEL, SPOCK2
